PF-06456384 trihydrochloride
Homo sapiens, Probes & Drugs

Targets (20):
- SCN2A (sodium voltage-gated channel alpha subunit 2): biochemical pActivity 8.56; cellular pActivity 8.56
- SLC5A7 (solute carrier family 5 member 7): biochemical pActivity 7.04
- SCN7A (sodium voltage-gated channel alpha subunit 7): cellular pActivity 11.0
- CYP3A4 (cytochrome P450 family 3 subfamily A member 4): biochemical pActivity 5.94
- SCN1A (sodium voltage-gated channel alpha subunit 1): biochemical pActivity 6.51; cellular pActivity 6.51
- CYP2C9 (cytochrome P450 family 2 subfamily C member 9): biochemical pActivity 5.43
- PTGS2 (prostaglandin-endoperoxide synthase 2): biochemical pActivity 5.44
- SCN5A (sodium voltage-gated channel alpha subunit 5): biochemical pActivity 5.59; cellular pActivity 5.64
- SLC6A3 (solute carrier family 6 member 3): biochemical pActivity 5.54
- CYP2D6 (cytochrome P450 family 2 subfamily D member 6 (gene/pseudogene)): biochemical pActivity 5.05
- SCN3A (sodium voltage-gated channel alpha subunit 3): biochemical pActivity 5.19; cellular pActivity 5.19
- KCNH2 (potassium voltage-gated channel subfamily H member 2): biochemical pActivity 5.96
- CYP2C8 (cytochrome P450 family 2 subfamily C member 8): biochemical pActivity 5.21
- SCN8A (sodium voltage-gated channel alpha subunit 8): biochemical pActivity 8.24; cellular pActivity 8.25
- SLC6A2 (solute carrier family 6 member 2): biochemical pActivity 5.44
- ADORA1 (adenosine A1 receptor): cellular pActivity 5.84
- SCN4A (sodium voltage-gated channel alpha subunit 4): biochemical pActivity 5.83; cellular pActivity 5.83
- SCN10A (sodium voltage-gated channel alpha subunit 10): biochemical pActivity 4.59; cellular pActivity 4.58
- SCN9A (sodium voltage-gated channel alpha subunit 9): biochemical pActivity 10.76; cellular pActivity 10.76
- CYP2C19 (cytochrome P450 family 2 subfamily C member 19): biochemical pActivity 5.88
